microRNA: mmu-miR-12194-3p
Species: Mus musculus
Database: DIANA-TarBase v9

Targets supported by HITS-CLIP (3):
Cct5, Upf1, Rpl23
